Organism: Homo sapiens
Source: Probes & Drugs

Targets (4):
- CYP2C9 (cytochrome P450 family 2 subfamily C member 9): cellular pActivity 5.7
- HTR2B (5-hydroxytryptamine receptor 2B): cellular pActivity 5.91
- CYP2C19 (cytochrome P450 family 2 subfamily C member 19): cellular pActivity 6.4
- MAPK14 (mitogen-activated protein kinase 14): biochemical pActivity 6.15

Compound: PD074395
